# decreased thyroid gland weight

Organism: Rattus norvegicus
Source: Rat Genome Database, Mammalian Phenotype annotations

lower than average weight of the thyroid gland

Genes whose perturbation gives this phenotype (1):
- Tg (thyroglobulin): PMID:10760744

Identifier: MP:0020168
Parent terms: is a small thyroid gland
